Organism: Mus musculus
Source: miEAA, miRTarBase mature

microRNAs (1):
- mmu-miR-1905

microRNA set: Abcb11
